Disease: ITM2B-related cerebral amyloid angiopathy 1
Species: Drosophila melanogaster
Database: Alliance of Genome Resources disease annotations
Description: A cerebral amyloid angiopathy characterized by onset in the 4th to 6th decade of life, progressive mental deterioration, spasticity, muscular rigidity but no tremors, spontaneous movements or sensory changes that has material basis in heterozygous mutation in the ITM2B gene on chromosome 13q14.
Identifier: DOID:0070029
Synonyms: ABRI AMYLOIDOSIS; cerebral amyloid angiopathy, British type; familial British dementia; FBD; presenile dementia with spastic ataxia
Parent terms: is a autosomal dominant disease; is a CST3-related cerebral amyloid angiopathy; is a cerebral amyloid angiopathy
Evidence codes: IEA electronic annotation

Associated genes (1):
- CG3662 (uncharacterized protein): marker via orthology, IEA based on ITM2B (Hsa)
